Organism: Bos taurus
Source: Gene Ontology annotations
Aspect: molecular function
Evidence codes: IEA electronic annotation

Genes annotated directly (3):
- DAG1 (dystroglycan 1): enables, IEA
- PXDN (peroxidasin): enables, IEA
- SHH (sonic hedgehog signaling molecule): enables, IEA

GO term: laminin-1 binding
Binding to laminin-1, a glycoprotein trimer with the subunit composition alpha1, beta1, gamma1.
Identifier: GO:0043237
Synonyms: laminin-111 binding
Parent terms: is a laminin binding
